# positive regulation of smooth muscle cell differentiation

Organism: Mus musculus
Source: Gene Ontology annotations
Aspect: biological process
Evidence codes: IEA electronic annotation; IMP mutant phenotype; ISO sequence orthology; ISS sequence or structural similarity; TAS traceable author statement

Any process that activates or increases the frequency, rate or extent of smooth muscle cell differentiation.

Genes annotated directly (11):
- Myocd (myocardin): involved in, IEA; ISO
- Notch1 (notch 1): involved in, IEA; ISO
- Notch2 (notch 2): involved in, IEA; ISO
- Notch4 (notch 4): involved in, ISO
- Olfm2 (olfactomedin 2): involved in, ISS; ISO
- Pias1 (protein inhibitor of activated STAT 1): involved in, ISO; IEA
- Sirt1 (sirtuin 1): involved in, IMP PMID:25526086
- Smarcd3 (SWI/SNF related BAF chromatin remodeling complex subunit D3): involved in, ISO; IEA
- Tgfb1 (transforming growth factor, beta 1): acts upstream of or within, ISO PMID:8616889
- Tmsb4x (thymosin, beta 4, X chromosome): involved in, TAS PMID:20299672
- Tshz3 (teashirt zinc finger family member 3): acts upstream of or within, IMP PMID:18776146

Further genes annotated to more specific terms (7):
- Efemp2 (epidermal growth factor-containing fibulin-like extracellular matrix protein 2)
- Eng (endoglin)
- Gper1 (G protein-coupled estrogen receptor 1)
- Cth (cystathionine gamma lyase)
- Shh (sonic hedgehog signaling molecule)
- Sod2 (superoxide dismutase 2, mitochondrial)
- Kit (Kit proto-oncogene receptor tyrosine kinase)

Identifier: GO:0051152
Synonyms: up regulation of smooth muscle cell differentiation; up-regulation of smooth muscle cell differentiation; upregulation of smooth muscle cell differentiation
Parent terms: is a positive regulation of muscle cell differentiation; is a regulation of smooth muscle cell differentiation
Regulates: positively regulates smooth muscle cell differentiation
Child terms with annotated genes: positive regulation of vascular associated smooth muscle cell differentiation (6); positive regulation of ureter smooth muscle cell differentiation (1); positive regulation of kidney smooth muscle cell differentiation (1)
